Organism: Homo sapiens
Source: Harmonizome
Protein domains predicted for gene products based on sequence similarity to known domain signatures

NADH dehydrogenase [ubiquinone] 1 alpha subcomplex assembly factor 4: NDUFAF4
Uncharacterised protein family C20orf85: CIMIP1
Zinc finger homeobox protein 2: ZFHX2
Lck-interacting transmembrane adapter 1: LIME1
Leukemia NUP98 fusion partner 1: LNP1
Tyrosinase copper-binding domain: DCT, TYR, TYRP1
Arrestin, conserved site: ARR3, ARRB1, ARRB2, SAG
Methylguanine DNA methyltransferase, ribonuclease-like domain: MGMT
MAP kinase activated protein kinase, C-terminal domain: MAPKAPK2, MAPKAPK3, MAPKAPK5
Uncharacterised protein family UPF0012, conserved site: NIT1
Coatomer delta subunit: ARCN1
YEATS: MLLT1, MLLT3, YEATS2, YEATS4
Serine-rich coiled-coil domain-containing protein 2: CCSER2
Myelin P0 protein, conserved site: MPZ
BLOC-1 complex, subunit 3: BLOC1S3
Fragile site-associated protein, C-terminal: BLTP1
Phosphoenolpyruvate carboxykinase, GTP-utilising, conserved site: PCK1, PCK2
Prostacyclin synthase: PTGIS
CO dehydrogenase flavoprotein-like, FAD-binding, subdomain 2: AGPS, AOX1, D2HGDH, DHCR24, LDHD, XDH
Fanconi anaemia group A protein: FANCA
Discoidin domain-containing receptor 2: DDR2
Vasoactive intestinal peptide: VIP
Haemerythrin/HHE cation-binding motif: FBXL5
Mediator complex, subunit Med25, NR box: MED25
Synaptotagmin-like protein 4: SYTL4
Lipid transport, open beta-sheet: APOB
Transcription factor Spt20: SUPT20H, SUPT20HL2
TPX2 central domain: TPX2
Translation initiation factor IF2/IF5, N-terminal: EIF2S2, EIF5
RNA polymerases, subunit N, zinc binding site: POLR2L

Collection: InterPro Predicted Protein Domain Annotations
